# blue light signaling pathway

Organism: Drosophila melanogaster
Source: Gene Ontology annotations
Aspect: biological process
Evidence codes: IMP mutant phenotype

The series of molecular signals initiated upon sensing of blue light by photoreceptor molecule, at a wavelength between 400nm and 470nm.

Genes annotated directly (1):
- cry (cryptochrome): involved in, IMP PMID:10063806

Identifier: GO:0009785
Synonyms: blue light signalling pathway
Parent terms: is a intracellular receptor signaling pathway; is a cellular response to blue light
